VD1
Caenorhabditis elegans, WormBase anatomy annotations

Ventral cord motor neuron, innervates ventral body muscles, probably reciprocal inhibitor

Identifier: WBbt:0004609
Parent terms: is a VD neuron; is a retrovesicular ganglion neuron

Genes expressed here (12):
- ced-10 (Ras-related protein ced-10): WBPaper00005004
- dop-3 (Dopamine receptor 3): WBPaper00060815
- flp-3 (TPLGTMRF-amide): WBPaper00060815
- ina-1 (Integrin alpha ina-1): WBPaper00057276
- kin-20 (Casein kinase I isoform delta): WBPaper00059048
- lin-41 (Protein lin-41): WBPaper00061922
- npr-1 (Neuropeptide receptor npr-1): WBPaper00005157
- unc-25 (Glutamate decarboxylase;Glutamate decarboxylase 1): WBPaper00003350; WBPaper00003619; WBPaper00050266; 1 more | enriched, WBPaper00061651
- unc-30 (Homeobox domain-containing protein;Homeobox protein unc-30): WBPaper00060123 | enriched, WBPaper00061651
- unc-46 (Lysosome-associated membrane glycoprotein 5): WBPaper00050266; WBPaper00060815 | enriched, WBPaper00061651
- unc-47 (Vesicular GABA transporter): WBPaper00002911; WBPaper00003619; WBPaper00050266 | enriched, WBPaper00061651
- unc-55 (Nuclear hormone receptor unc-55): WBPaper00041941

Genes expressed here: WBPaper00060123 (20):
- alr-1 (Homeobox ARX homolog alr-1)
- ceh-100 (Homeobox domain-containing protein)
- ceh-18 (Homeobox protein ceh-18;POU domain protein)
- ceh-20 (Homeobox protein ceh-20)
- ceh-21 (Homeobox protein ceh-21)
- ceh-30 (Homeobox protein ceh-30)
- ceh-38 (Homeobox protein ceh-38;One cut domain family member)
- ceh-39 (Homeobox protein ceh-39)
- ceh-41 (Homeobox domain-containing protein)
- ceh-44 (Homeobox protein cut-like ceh-44)
- ceh-48 (One cut domain family member)
- ceh-58 (Homeobox domain-containing protein)
- ceh-74 (Homeobox domain-containing protein)
- ceh-82 (Homeobox domain-containing protein)
- ceh-88 (Homeobox domain-containing protein)
- ceh-89 (Homeodomain-only protein)
- dve-1 (Homeobox protein dve-1)
- nsy-7 (Transcription factor nsy-7)
- unc-62 (Homeobox protein unc-62)
- zag-1 (Zinc finger E-box-binding homeobox protein zag-1)

Genes expressed here: enriched, WBPaper00061651 (70):
- aat-3 (Large neutral amino acids transporter small subunit 1)
- C06E7.2 (uncharacterized protein)
- C46C2.2 (Major facilitator superfamily (MFS) profile domain-containing protein)
- cah-2 (Putative carbonic anhydrase-like protein 2)
- cebp-1 (CCAAT/enhancer-binding protein homolog 1)
- chdp-1 (Calponin homology domain-containing protein)
- cle-1 (Collagen alpha-1(XVIII) chain;Endostatin domain-containing protein;Fibronectin type-III domain-containing protein)
- ctc-2
- ctc-3
- D1079.1 (G_PROTEIN_RECEP_F1_2 domain-containing protein)
- E04F6.10 (uncharacterized protein)
- ears-1 (glutamate--tRNA ligase)
- eat-6 (Sodium/potassium-transporting ATPase subunit alpha)
- F14B8.5 (Prion-like-(Q/N-rich)-domain-bearing protein;Protein kinase domain-containing protein)
- F21D12.3 (Amino acid transporter transmembrane domain-containing protein)
- F28E10.1 (BZIP_Maf domain-containing protein;Flocculation protein FLO11-like;IF rod domain-containing protein;Muscle M-line assembly protein unc-89;Titin;Titin-like;Transposase)
- F46A8.13 (ncRNA)
- F54E12.2 (Transcription termination factor 2)
- F58F9.1 (uncharacterized protein)
- flp-15 (FMRF-Like Peptide)
- glna-3 (Putative glutaminase 3)
- H14E04.3 (Bestrophin homolog)
- hsp-70 (Heat shock protein 70)
- ida-1 (Receptor-type tyrosine-protein phosphatase-like ida-1)
- ilys-4 (lysozyme)
- kcc-2 (K+/Cl-Cotransporter)
- lntl-1 (LIN-24 (Twenty-four) Like)
- M04F3.4 (EF-hand domain-containing protein)
- mab-9 (T-box protein 12)
- madd-4 (Protein madd-4)
- mua-3 (Transmembrane cell adhesion receptor mua-3)
- nac-3 (Sodium-dependent high-affinity dicarboxylate transporter 3)
- nlp-15 (Neuropeptide-Like Protein)
- nlp-78 (Neuropeptide-Like Protein)
- nssp-12 (Neuropeptide-Like Protein)
- nssp-19 (Neuropeptide-Like Protein)
- nssp-7 (Activin_recp domain-containing protein)
- oig-1 (Immunoglobulin domain-containing protein oig-1)
- pck-1 (Phosphoenolpyruvate carboxykinase)
- pfn-1 (Profilin-1)
- R05D7.3 (Transmembrane protein 200C;uncharacterized protein)
- rilp-1 (RILP-like protein 1)
- rskn-1 (Putative ribosomal protein S6 kinase alpha-1;Ribosomal protein S6 kinase)
- smvt-1 (Sodium-dependent multivitamin transporter)
- snb-1 (Synaptobrevin-1)
- spi-4 (TIL domain-containing protein)
- T05H10.1 (Ubiquitin carboxyl-terminal hydrolase 47)
- T13A10.2 (RING-type domain-containing protein)
- T20B3.14 (Neuropeptide-Like Protein)
- tent-5 (polynucleotide adenylyltransferase)
- tpan-1 (Antitoxin)
- tsp-7 (Tetraspanin)
- ttr-39 (Transthyretin-like family protein)
- twk-43 (Potassium channel domain-containing protein)
- twk-46 (Two pore potassium channel protein sup-9)
- ubq-1 (Ubiquitin-related)
- unc-115 (Actin-binding lim zn-finger protein limatin involved in axon guidance)
- unc-18 (Acetylcholine regulator unc-18)
- unc-70 (Spectrin beta chain)
- unc-76 (MitMem_reg domain-containing protein;UNC-76)
- W07E11.1 (glutamate synthase (NADH))
- Y43F8B.2 (GSKIP domain-containing protein)
- Y53F4B.45 (ncRNA)
- Y54E2A.10 (uncharacterized protein)
- Y64G10A.7 (Multiple epidermal growth factor-like domains protein 6)
- Y67D8C.9 (Aminopeptidase)
- zip-2 (Transcription factor zip-2)
- ZK121.2 (R3H domain-containing protein)
- ZK380.6 (uncharacterized protein)
- ZK54.3 (MFS transporter)
